nuclear matrix anchoring at nuclear membrane (GO:0090292)
Homo sapiens, miEAA, GO Annotations indirect mature

microRNAs (46):
- hsa-miR-195-5p
- hsa-miR-16-5p
- hsa-miR-4778-3p
- hsa-miR-15a-5p
- hsa-miR-1-3p
- hsa-miR-103a-3p
- hsa-miR-7106-3p
- hsa-miR-6840-3p
- hsa-miR-3660
- hsa-miR-27a-3p
- hsa-miR-4295
- hsa-miR-3944-5p
- hsa-miR-335-5p
- hsa-miR-4286
- hsa-miR-665
- hsa-miR-148b-3p
- hsa-miR-542-3p
- hsa-miR-1226-3p
- hsa-miR-222-3p
- hsa-miR-4768-3p
- hsa-miR-130b-3p
- hsa-miR-6808-3p
- hsa-miR-130a-3p
- hsa-miR-758-3p
- hsa-miR-5581-3p
- hsa-miR-4504
- hsa-miR-3666
- hsa-miR-26b-5p
- hsa-let-7b-5p
- hsa-miR-4310
- hsa-miR-193b-3p
- hsa-miR-4433a-3p
- hsa-miR-4671-3p
- hsa-miR-15b-5p
- hsa-miR-548b-3p
- hsa-miR-9-5p
- hsa-miR-301a-3p
- hsa-miR-6872-3p
- hsa-miR-454-3p
- hsa-miR-30c-5p
- hsa-miR-18a-3p
- hsa-miR-124-3p
- hsa-miR-301b-3p
- hsa-miR-6777-3p
- hsa-miR-7157-5p
- hsa-miR-107
